microRNA set: Colonic Neoplasms
Species: Rattus norvegicus
Database: miEAA, miRWalk Diseases mature

microRNAs (1):
- rno-let-7a-5p
